IFT22
Homo sapiens, miEAA, miRTarBase mature

microRNAs (18):
- hsa-miR-1281
- hsa-miR-1915-3p
- hsa-miR-1976
- hsa-miR-32-5p
- hsa-miR-4279
- hsa-miR-4485-5p
- hsa-miR-4722-3p
- hsa-miR-4726-3p
- hsa-miR-498-5p
- hsa-miR-6727-3p
- hsa-miR-6747-3p
- hsa-miR-6764-5p
- hsa-miR-6778-3p
- hsa-miR-6787-3p
- hsa-miR-6840-3p
- hsa-miR-7977
- hsa-miR-92a-3p
- hsa-miR-92b-3p
